fatty acid ligase activity
Homo sapiens, Harmonizome dataset GO Molecular Function Annotations

Catalysis of the ligation of a fatty acid to an acceptor, coupled to the hydrolysis of ATP. (Gene Ontology, GO_0015645)

Link: http://amigo.geneontology.org/amigo/term/GO:0015645
Set type: molecular function
Association: gene-molecular function associations from curated gene annotations
Measurement: association by literature curation

Genes (15):
- ACSL1 (acyl-CoA synthetase long chain family member 1)
- SLC27A5 (solute carrier family 27 member 5)
- SLC27A2 (solute carrier family 27 member 2)
- SLC27A4 (solute carrier family 27 member 4)
- ACSL4 (acyl-CoA synthetase long chain family member 4)
- ACSL3 (acyl-CoA synthetase long chain family member 3)
- ACSL5 (acyl-CoA synthetase long chain family member 5)
- ACSM3 (acyl-CoA synthetase medium chain family member 3)
- ACSBG1 (acyl-CoA synthetase bubblegum family member 1)
- SLC27A1 (solute carrier family 27 member 1)
- ACSM1 (acyl-CoA synthetase medium chain family member 1)
- ACSL6 (acyl-CoA synthetase long chain family member 6)
- ACSBG2 (acyl-CoA synthetase bubblegum family member 2)
- SLC27A6 (solute carrier family 27 member 6)
- SLC27A3 (solute carrier family 27 member 3)
